HP_PREMATURE_ADRENARCHE
Homo sapiens, MSigDB 2026.2.Hs, Human Phenotype Ontology

Premature adrenarche. Onset of adrenarche at an earlier age than usual. [https://orcid.org/0000-0002-0736-9199]

Exact source: HP:0012412

Members (15):
- AMOTL1 (angiomotin like 1)
- MAGEL2 (MAGE family member L2)
- CYP11B1 (cytochrome P450 family 11 subfamily B member 1)
- SNRPN (small nuclear ribonucleoprotein polypeptide N)
- HSD11B1 (hydroxysteroid 11-beta dehydrogenase 1)
- SIM1 (SIM bHLH transcription factor 1)
- FEM1B (fem-1 homolog B)
- GRB10 (growth factor receptor bound protein 10)
- HSD3B2 (hydroxy-delta-5-steroid dehydrogenase, 3 beta- and steroid delta-isomerase 2)
- OCA2 (OCA2 melanosomal transmembrane protein)
- KDM6B (lysine demethylase 6B)
- TAF4 (TATA-box binding protein associated factor 4)
- USP7 (ubiquitin specific peptidase 7)
- H6PD (hexose-6-phosphate dehydrogenase/glucose 1-dehydrogenase)
- NDN (necdin, MAGE family member)
